Organism: Homo sapiens
Source: miEAA, miRBase Seed family mature

microRNAs (1):
- hsa-miR-6867-3p

microRNA set: UCUCCCU
